DNA clamp loader activity
Dictyostelium discoideum, Gene Ontology annotations

Facilitating the opening of the ring structure of the PCNA complex, or any of the related sliding clamp complexes, and their closing around the DNA duplex, driven by ATP hydrolysis.

Identifier: GO:0003689
Synonyms: DNA clamp loading ATPase activity
Parent terms: is a ATP-dependent activity, acting on DNA
Aspect: molecular function
Evidence codes: IBA biological aspect of ancestor; IEA electronic annotation; ISS sequence or structural similarity

Genes annotated directly (1):
- rfc1 (replication factor C subunit): enables, IEA; ISS

Genes annotated directly: contributes to, IBA | enables, ISS (4):
- rfc2 (replication factor C subunit)
- rfc3 (replication factor C subunit)
- rfc4 (replication factor C subunit)
- rfc5 (replication factor C subunit)
